# cell tip

Organism: Candida albicans SC5314
Source: Gene Ontology annotations
Aspect: cellular component
Evidence codes: IBA biological aspect of ancestor; IEA electronic annotation

The region at the end of the longest axis of a cylindrical or elongated cell.

Genes annotated directly (3):
- BUD6 (Bud6p): located in, IEA | is active in, IBA
- MYO5 (myosin 5): located in, IEA | is active in, IBA
- RGD1 (Rgd1p): located in, IEA | is active in, IBA

Genes annotated directly: located in, IEA (23):
CAALFM_C113690CA, ROM2, CKA1, GIM5, GSC1, CDC42, SEC10, CAALFM_C600260WA, MYO2, RTS1, HST7, CAALFM_C105120WA, RCY1, STE11, SEC8, SSO2, CDC24, CRN1, SEC14, GLC7, CST20, SAC7, SEC6

Genes annotated directly: is active in, IBA (5):
SEC2, NIP100, RGA2, BEM3, BUD14

Further genes annotated to more specific terms (79):
DRS2 BUD2 BUD5 CAALFM_C108840WA CAALFM_C106320WA TPM2 PRM1 SLM2 HOF1 PRA1 SRD1 RIM9 EXO84 RSR1 YPT31 RGD3 CAALFM_C207640WA LRG1 RHO2 ACF2 CTA3 CDC10 CDC3 WAL1 STE3
ARP3 SEC3 FLC2 ACT1 ARC15 PHR2 ENG1 CAS4 RVS162 CAALFM_C111250WA GAP1 XOG1 EXO70 ABG1 CMD1 KAR9 NCE102 SEC15 BNR1 CAALFM_C307770CA CFL11 WSC1 CSC25 PTR22 SPA2
ARP2 CRL1 MOB2 CAALFM_C401950WA CAALFM_C114060WA TUB4 CAALFM_C703480WA GAP2 SEC4 FUS1 RVS167 ECM7 RHO1 KIN2 CBK1 CDC11 MLC1 EVP1 DNF2 RVS161 CAALFM_CR07190WA BEM1 FIG1 SRV2 PFY1
RAS1 BNI1 CAALFM_C106700WA RAX2

Identifier: GO:0051286
Synonyms: cell end
Parent terms: is a cell pole
Child terms with annotated genes: hyphal tip (38); plasma membrane of cell tip (8); growing cell tip (25); non-growing cell tip (3); mating projection tip (34); cell cortex of cell tip (33)
